response to transforming growth factor beta
Canis lupus familiaris, Gene Ontology annotations

Any process that results in a change in state or activity of a cell or an organism (in terms of movement, secretion, enzyme production, gene expression, etc.) as a result of a transforming growth factor beta stimulus.

Identifier: GO:0071559
Synonyms: response to TGF-beta stimulus; response to TGFbeta stimulus; response to transforming growth factor beta stimulus
Parent terms: is a response to growth factor
Child terms with annotated genes: cellular response to transforming growth factor beta stimulus (68)
Aspect: biological process
Evidence codes: IBA biological aspect of ancestor; IEA electronic annotation

Genes annotated directly (1):
- MXRA5 (matrix remodeling associated 5): involved in, IBA; IEA

Genes annotated directly: involved in, IEA (4):
ZFHX3, SMAD4, FNDC4, CITED1

Further genes annotated to more specific terms (66):
ACVR1, ACVRL1, ADAM9, ANKRD1, APPL1, APPL2, ARRB2, BAMBI, BMPR1A, CDH5, CDKN2B, CITED2, CLDN5, COL3A1, COL4A2, CRKL, DLX1, DUSP22, ENG, FERMT2, FOS, FOXH1, GCNT2, GDF11, ITGB5,
JUN, LOC612523, LRRC32, LTBP3, MAP3K7, MAPK7, MSTN, NFKBIZ, NLK, NR3C1, PDE2A, PDE3A, PXN, RGCC, SFRP1, SMAD1, SMAD2, SMAD3, SMAD5, SMAD7, SMAD9, SPI1, STAT3, TGFB1, TGFB2,
TGFB3, TGFBR1, TGFBR2, TGFBR3, USP15, WFIKKN1, WFIKKN2, WNT10A, WNT2, WNT5A, WWOX, ZFP36L1, ZFP36L2, ZFYVE9, ZMIZ1, ZYX
